spindle pole body-led chromosome movement during mitotic interphase
Aspergillus nidulans FGSC A4, Gene Ontology annotations

A microtubule-based process in which chromosomes migrate as a result of rapid spindle pole body (SPB) and centrosome oscillations during mitotic interphase.

Identifier: GO:0140405
Parent terms: is a microtubule-based movement; is a chromosome localization
Aspect: biological process
Evidence codes: IBA biological aspect of ancestor

Genes annotated directly (1):
- ANIA_02247 (uncharacterized protein): involved in, IBA
